Organism: Homo sapiens
Source: DSigDB
Evidence: PubChem bioassay activity

Targets (2):
- CYP19A1 (cytochrome P450 family 19 subfamily A member 1): Potency 21.1317 uM
- TDP1 (tyrosyl-DNA phosphodiesterase 1): Potency 13.3359 uM; Potency 18.8375 uM

Compound: fluvoxamine
